Set: HP_ABNORMAL_INCISOR_MORPHOLOGY
Species: Homo sapiens
Database: MSigDB 2026.2.Hs, Human Phenotype Ontology
Description: Abnormal incisor morphology. An abnormality of morphology of the incisor tooth. [https://orcid.org/0000-0002-9338-3017]
Exact source: HP:0011063

Members (116):
- KCNMA1 (potassium calcium-activated channel subfamily M alpha 1)
- NAA10 (N-alpha-acetyltransferase 10, NatA catalytic subunit)
- VPS13B (vacuolar protein sorting 13 homolog B)
- TAF11 (TATA-box binding protein associated factor 11)
- ZRSR2 (zinc finger CCCH-type, RNA binding motif and serine/arginine rich 2)
- TGIF1 (TGFB induced factor homeobox 1)
- ANKRD11 (ankyrin repeat domain 11)
- ATRX (ATRX chromatin remodeler)
- SIX3 (SIX homeobox 3)
- MAU2 (MAU2 sister chromatid cohesion factor)
- HRAS (HRas proto-oncogene, GTPase)
- DNMT3A (DNA methyltransferase 3 alpha)
- BCOR (BCL6 corepressor)
- SUMO1 (small ubiquitin like modifier 1)
- CTCF (CCCTC-binding factor)
- NEK1 (NIMA related kinase 1)
- BMP4 (bone morphogenetic protein 4)
- IRF6 (interferon regulatory factor 6)
- FREM1 (FRAS1 related extracellular matrix 1)
- GRIA3 (glutamate ionotropic receptor AMPA type subunit 3)
- PURA (purine rich element binding protein A)
- NHS (NHS actin remodeling regulator)
- BRF1 (BRF1 general transcription factor IIIB subunit)
- WNT10A (Wnt family member 10A)
- SMC1A (structural maintenance of chromosomes 1A)
- ST14 (ST14 transmembrane serine protease matriptase)
- ERCC3 (ERCC excision repair 3, TFIIH core complex helicase subunit)
- BRD4 (bromodomain containing 4)
- DYNC2LI1 (dynein cytoplasmic 2 light intermediate chain 1)
- SUFU (SUFU negative regulator of hedgehog signaling)
- COBLL1 (cordon-bleu WH2 repeat protein like 1)
- CTNNB1 (catenin beta 1)
- IKBKG (inhibitor of nuclear factor kappa B kinase regulatory subunit gamma)
- CKAP2L (cytoskeleton associated protein 2L)
- MID1 (midline 1)
- PRKACA (protein kinase cAMP-activated catalytic subunit alpha)
- KAT6A (lysine acetyltransferase 6A)
- CHSY1 (chondroitin sulfate synthase 1)
- PDGFRA (platelet derived growth factor receptor alpha)
- CNOT1 (CCR4-NOT transcription complex subunit 1)
- TSHZ3 (teashirt zinc finger homeobox 3)
- COL11A1 (collagen type XI alpha 1 chain)
- EVC (EvC ciliary complex subunit 1)
- GREM2 (gremlin 2, DAN family BMP antagonist)
- DLX4 (distal-less homeobox 4)
- FOXH1 (forkhead box H1)
- CACNA1I (calcium voltage-gated channel subunit alpha1 I)
- CDH11 (cadherin 11)
- B3GLCT (beta 3-glucosyltransferase)
- NODAL (nodal growth differentiation factor)
- PRKACB (protein kinase cAMP-activated catalytic subunit beta)
- WNT10B (Wnt family member 10B)
- TP63 (tumor protein p63)
- KCNK9 (potassium two pore domain channel subfamily K member 9)
- NAV3 (neuron navigator 3)
- MSX1 (msh homeobox 1)
- ATR (ATR checkpoint kinase)
- RIC1 (RIC1 partner of RAB6A GEF complex)
- HMGB3 (high mobility group box 3)
- SCUBE3 (signal peptide, CUB domain and EGF like domain containing 3)
- TBC1D24 (TBC1 domain family member 24)
- DISP1 (dispatched RND transporter family member 1)
- EVC2 (EvC ciliary complex subunit 2)
- GAS1 (growth arrest specific 1)
- CRIPTO (cripto, EGF-CFC family member)
- PACS2 (phosphofurin acidic cluster sorting protein 2)
- GATAD2B (GATA zinc finger domain containing 2B)
- DLG1 (discs large MAGUK scaffold protein 1)
- BLM (BLM RecQ like helicase)
- ATP6V1B2 (ATPase H+ transporting V1 subunit B2)
- RPS6KA3 (ribosomal protein S6 kinase A3)
- SMAD2 (SMAD family member 2)
- STAG2 (STAG2 cohesin complex component)
- EIF4A3 (eukaryotic translation initiation factor 4A3)
- DPH2 (diphthamide biosynthesis 2)
- PPP1R13L (protein phosphatase 1 regulatory subunit 13 like)
- ALX3 (ALX homeobox 3)
- SHH (sonic hedgehog signaling molecule)
- DLX3 (distal-less homeobox 3)
- STAG1 (STAG1 cohesin complex component)
- RIPK4 (receptor interacting serine/threonine kinase 4)
- ARHGEF38 (Rho guanine nucleotide exchange factor 38)
- FGF8 (fibroblast growth factor 8)
- EP300 (EP300 lysine acetyltransferase)
- TGFA (transforming growth factor alpha)
- NAA80 (N-alpha-acetyltransferase 80, NatH catalytic subunit)
- DLL1 (delta like canonical Notch ligand 1)
- GLI1 (GLI family zinc finger 1)
- CDON (cell adhesion associated, oncogene regulated)
- GJA1 (gap junction protein alpha 1)
- ADAMTS15 (ADAM metallopeptidase with thrombospondin type 1 motif 15)
- PTCH1 (patched 1)
- NECTIN1 (nectin cell adhesion molecule 1)
- PLCH1 (phospholipase C eta 1)
- RNF2 (ring finger protein 2)
- TBC1D32 (TBC1 domain family member 32)
- CCBE1 (collagen and calcium binding EGF domains 1)
- ABCC9 (ATP binding cassette subfamily C member 9)
- PAX9 (paired box 9)
- GLI2 (GLI family zinc finger 2)
- FGF3 (fibroblast growth factor 3)
- CDH1 (cadherin 1)
- DOCK7 (dedicator of cytokinesis 7)
- CREBBP (CREB binding lysine acetyltransferase)
- FGFR2 (fibroblast growth factor receptor 2)
- LRP6 (LDL receptor related protein 6)
- FGFR1 (fibroblast growth factor receptor 1)
- TUBGCP2 (tubulin gamma complex component 2)
- ZIC2 (Zic family zinc finger 2)
- STIL (STIL centriolar assembly protein)
- ARHGAP29 (Rho GTPase activating protein 29)
- ITPR3 (inositol 1,4,5-trisphosphate receptor type 3)
- CDC42BPB (CDC42 binding protein kinase beta)
- FARS2 (phenylalanyl-tRNA synthetase 2, mitochondrial)
- EDARADD (EDAR associated via death domain)
- EDA (ectodysplasin A)
